Organism: Homo sapiens
Source: Enrichr library Rummagene kinases
Set type: gene sets mined from supplementary tables of open-access papers
Resource: https://rummagene.com/

Genes (11):
BRD4, EGFR, ETV4, FOXO1, INSR, MAST2, NOTCH1, PDGFB, PRKCB, RSPO2, TFE3

Set: PMC9087946-12916 2022 2362 MOESM1 ESM.docx-0-ABL1 ABL1
Study: PMC9087946
